Organism: Macaca mulatta
Source: Gene Ontology annotations
Aspect: molecular function
Evidence codes: IEA electronic annotation

Genes annotated directly (1):
- SLC30A10 (solute carrier family 30 member 10): enables, IEA

GO term: calcium:manganese antiporter activity
Catalysis of the reaction: Ca2+(in) + Mn2+(out) = Ca2+(out) + Mn2+(in).
Identifier: GO:0140983
Synonyms: manganese:calcium antiporter activity
Parent terms: is a manganese ion transmembrane transporter activity; is a calcium:monoatomic cation antiporter activity
